# Hairy Cell Leukemia Variant

Organism: Homo sapiens
Source: Harmonizome dataset DisGeNET Gene-Disease Associations
Set type: disease
Association: gene-disease associations curated from genetic association studies
Measurement: genetic association by data aggregation from genome-wide association and other genetic association studies

Genes (12):
- BRAF (B-Raf proto-oncogene, serine/threonine kinase)
- CD1D (CD1d molecule)
- CD200 (CD200 molecule)
- CD81 (CD81 molecule)
- EPHB2 (EPH receptor B2)
- IL2RA (interleukin 2 receptor subunit alpha)
- ISG20 (interferon stimulated exonuclease gene 20)
- LOC101929726
- MAPK1 (mitogen-activated protein kinase 1)
- MYC (MYC proto-oncogene, bHLH transcription factor)
- SPN (sialophorin)
- TP53 (tumor protein p53)

Link: https://www.disgenet.org/browser/0/1/0/C0349633
